Organism: Homo sapiens
Source: Rat Genome Database disease ontology annotations
Evidence codes: EXP inferred from experiment; IMP mutant phenotype; ISO sequence orthology

Genes annotated directly (51):
- ABCA1 (ATP binding cassette subfamily A member 1): ISO PMID:28660384
- ABCC4 (ATP binding cassette subfamily C member 4 (PEL blood group)): treatment, ISO PMID:29360226
- ACTA2 (actin alpha 2, smooth muscle): EXP from CTD PMID:28789951
- ALB (albumin): EXP from CTD PMID:30026087
- CCN2 (cellular communication network factor 2): EXP from CTD PMID:28789951
- CD68 (CD68 molecule): EXP from CTD PMID:28789951
- COL1A1 (collagen type I alpha 1 chain): EXP from CTD PMID:28789951
- COL3A1 (collagen type III alpha 1 chain): EXP from CTD PMID:28789951
- CRH (corticotropin releasing hormone): ISO PMID:8387536
- CYGB (cytoglobin): EXP from CTD PMID:30026087
- CYP27A1 (cytochrome P450 family 27 subfamily A member 1): treatment, ISO PMID:29360226
- CYP7A1 (cytochrome P450 family 7 subfamily A member 1): ISO PMID:28660384 | treatment, ISO PMID:29360226
- CYP8B1 (cytochrome P450 family 8 subfamily B member 1): treatment, ISO PMID:29360226
- FOS (Fos proto-oncogene, AP-1 transcription factor subunit): EXP from CTD PMID:28789951
- GJB1 (gap junction protein beta 1): ISO PMID:7762611
- GJB2 (gap junction protein beta 2): ISO PMID:7762611
- HAMP (hepcidin antimicrobial peptide): ISO PMID:19652645
- HMGB1 (high mobility group box 1): EXP from CTD PMID:28789951
- HMGCS2 (3-hydroxy-3-methylglutaryl-CoA synthase 2): ISO PMID:12399220
- HNF1A (HNF1 homeobox A): ISO PMID:15723437
- IL1B (interleukin 1 beta): EXP from CTD PMID:28789951
- IL6 (interleukin 6): EXP from CTD PMID:28789951
- JUN (Jun proto-oncogene, AP-1 transcription factor subunit): EXP from CTD PMID:28789951
- KEAP1 (kelch like ECH associated protein 1): EXP from CTD PMID:30026087
- LGALS1 (galectin 1): ISO PMID:18225978
- MAP3K7 (mitogen-activated protein kinase kinase kinase 7): EXP from CTD PMID:28789951
- MAPK1 (mitogen-activated protein kinase 1): EXP from CTD PMID:28789951
- MAPK14 (mitogen-activated protein kinase 14): EXP from CTD PMID:30026087
- MAPK3 (mitogen-activated protein kinase 3): EXP from CTD PMID:28789951
- MAPK8 (mitogen-activated protein kinase 8): EXP from CTD PMID:28789951
- MAPK9 (mitogen-activated protein kinase 9): EXP from CTD PMID:28789951
- MMP2 (matrix metallopeptidase 2): EXP from CTD PMID:28789951
- MMP9 (matrix metallopeptidase 9): EXP from CTD PMID:28789951
- MPO (myeloperoxidase): EXP from CTD PMID:28789951
- MYD88 (MYD88 innate immune signal transduction adaptor): EXP from CTD PMID:28789951
- NFE2L2 (NFE2 like bZIP transcription factor 2): EXP from CTD PMID:30026087 | treatment, ISO PMID:31900718
- NOS2 (nitric oxide synthase 2): EXP from CTD PMID:30026087
- NOS3 (nitric oxide synthase 3): EXP from CTD PMID:30026087
- NR1H4 (nuclear receptor subfamily 1 group H member 4): IMP PMID:22057115; ISO PMID:14623915 | disease progression, ISO PMID:29138817 | treatment, ISO PMID:29360226
- OPRM1 (opioid receptor mu 1): ISO PMID:25290008
- PDGFRB (platelet derived growth factor receptor beta): treatment, ISO PMID:18466260
- PTN (pleiotrophin): ISO PMID:18225978
- RELA (RELA proto-oncogene, NF-kB subunit): EXP from CTD PMID:28789951
- SETD7 (SET domain containing 7, histone lysine methyltransferase): treatment, ISO PMID:24097032
- SLC22A1 (solute carrier family 22 member 1): ISO PMID:20814153
- SLC22A2 (solute carrier family 22 member 2): ISO PMID:20814153
- TGFB1 (transforming growth factor beta 1): EXP from CTD PMID:28789951
- TIMP1 (TIMP metallopeptidase inhibitor 1): EXP from CTD PMID:28789951
- TIMP2 (TIMP metallopeptidase inhibitor 2): EXP from CTD PMID:28789951
- TLR4 (toll like receptor 4): EXP from CTD PMID:28789951
- TNF (tumor necrosis factor): EXP from CTD PMID:28789951

Disease: extrahepatic cholestasis
A cholestasis resulting from causes located in bile ducts outside the liver.
Identifier: DOID:13619
Synonyms: extrahepatic bile duct obstruction; extrahepatic biliary stasis; extrahepatic obstructive biliary disease
Parent terms: is a cholestasis
